GMP synthase (glutamine-hydrolyzing) activity
Bos taurus, Gene Ontology annotations

Catalysis of the reaction: ATP + XMP + L-glutamine + H2O = AMP + diphosphate + GMP + L-glutamate + 2H+.

Identifier: GO:0003922
Parent terms: is a carbon-nitrogen ligase activity, with glutamine as amido-N-donor
Child terms with annotated genes: GMP synthase activity (1)
Aspect: molecular function
Evidence codes: IEA electronic annotation

Genes annotated directly (1):
- GMPS (guanine monophosphate synthase): enables, IEA
